GO term: telomeric repeat-containing RNA binding
Species: Mus musculus
Database: Gene Ontology annotations
Description: Binding to long non-coding RNA molecules transcribed from subtelomeric regions in most eukaryotes. Telomeric repeat-containing RNA (TERRA) molecules consist of subtelomeric-derived sequences and G-rich telomeric repeats.
Identifier: GO:0061752
Synonyms: TERRA binding
Parent terms: is a RNA binding
Aspect: molecular function
Evidence codes: IEA electronic annotation; ISO sequence orthology; ISS sequence or structural similarity

Genes annotated directly (3):
- Kdm1a (lysine (K)-specific demethylase 1A): enables, IEA; ISO
- Hnrnpa1 (heterogeneous nuclear ribonucleoprotein A1): enables, IEA; ISO
- Trir (telomerase RNA component interacting RNase): enables, ISS; IEA; ISO
